# adult doublesex TN1 (male) neuron

Organism: Drosophila melanogaster
Source: Alliance of Genome Resources curated wild-type expression

Doublesex-expressing neuron of the adult male that has its cell body in the on the ventral side of the ventral nerve cord, in a dense cluster between the prothoracic and mesothoracic neuromeres (Lee et al., 2002). They are part of the 12A hemilineage (Shirangi et al., 2016) and there are approximately 23 of these neurons per hemisphere (Pavlou et al., 2016). Some of these cells project bundled neurites dorsally to arborize in the tectulum and wing neuropils in the first two thoracic neuromeres, forming a triangular shape when viewed from the dorsal side (Shirangi et al., 2016). These cells are not found in the female.

Genes expressed here (2):
- elav (embryonic lethal abnormal vision): (adult stage, in situ reporter) PMID:27855059
- dsx (doublesex): (adult stage, in situ reporter) PMID:27855059; (adult stage, in situ reporter) PMID:24991959; 2 more

Further genes annotated to more specific terms (1):
fru

Identifier: FBbt:00047363
Synonyms: doublesex-expressing Thoracic Neuron-1; dsx-expressing Thoracic Neuron-1; dsx-TN1
Parent terms: is a thoracic neuron; is a adult doublesex neuron; is a male-specific neuron; is a adult interneuron; is a adult VNC neuron
Child terms with annotated genes: adult doublesex TN1A (male) neuron (2); adult doublesex TN1B (male) neuron (1); adult doublesex TN1C (male) neuron (1); adult doublesex TN1D (male) neuron (1); adult doublesex TN1E (male) neuron (1)
